positive regulation of platelet aggregation
Mus musculus, Gene Ontology annotations

Any process that activates or increases the frequency, rate or extent of platelet aggregation. Platelet aggregation is the adhesion of one platelet to one or more other platelets via adhesion molecules.

Identifier: GO:1901731
Synonyms: positive regulation of blood platelet aggregation; up regulation of blood platelet aggregation; up regulation of platelet aggregation; up-regulation of blood platelet aggregation; up-regulation of platelet aggregation; upregulation of blood platelet aggregation
Parent terms: is a positive regulation of homotypic cell-cell adhesion; is a regulation of platelet aggregation
Regulates: positively regulates platelet aggregation
Aspect: biological process
Evidence codes: IBA biological aspect of ancestor; IDA direct assay; IEA electronic annotation; IMP mutant phenotype; ISO sequence orthology; ISS sequence or structural similarity

Genes annotated directly (12):
- Ctsg (cathepsin G): involved in, ISS; IEA; ISO
- Emilin1 (elastin microfibril interfacer 1): involved in, ISS
- Emilin2 (elastin microfibril interfacer 2): involved in, IBA; IEA; ISO
- F11r (F11 receptor): involved in, IEA; ISO
- Htr2a (5-hydroxytryptamine (serotonin) receptor 2A): involved in, ISO; IEA
- Il6 (interleukin 6): acts upstream of, ISO
- Il6ra (interleukin 6 receptor, alpha): acts upstream of, ISO
- Jak2 (Janus kinase 2): acts upstream of, ISO
- Mfsd2b (MFSD2 lysolipid transporter B, sphingolipid): involved in, IMP PMID:33863882
- Mmrn1 (multimerin 1): involved in, IDA PMID:20138333; IBA; IEA; ISO
- Pdpn (podoplanin): involved in, IDA PMID:17616532; IMP PMID:20110424; IBA; ISO
- Vwf (Von Willebrand factor): involved in, ISO

Complexes and other annotated entities (2):
- EMILIN-1 complex: involved in, ISS
- Multimerin-1 complex: involved in, IDA PMID:20138333
